Relations of Homo sapiens PABPC1L2A in curated interaction databases, through Pathway Commons

PABPC1L2A interacts with ANLN (BioGRID) [PMID 31586073]; BMI1 (IntAct/BioGRID) [PMID 34316702]; ECT2 (BioGRID) [PMID 31586073]; KIF14 (BioGRID) [PMID 31586073]; KIF20A (BioGRID) [PMID 31586073]; KIF23 (BioGRID) [PMID 31586073]; PRC1 (BioGRID) [PMID 31586073]; PRKN (BioGRID) [PMID 35256949]; RYBP (IntAct) [PMID 34316702]; SMURF1 (BioGRID) [PMID 34662580].